Facial hypotonia
Homo sapiens, DisGeNET, all sources

UMLS: C1845251
Class: Finding

Score 0.1 to 0.3 (33):
- AMPD2 (adenosine monophosphate deaminase 2)
- ATRX (ATRX chromatin remodeler)
- CACNA1C (calcium voltage-gated channel subunit alpha1 C)
- CAMK2G (calcium/calmodulin dependent protein kinase II gamma)
- GRIA3 (glutamate ionotropic receptor AMPA type subunit 3)
- H3-3A (H3.3 histone A)
- MECP2 (methyl-CpG binding protein 2)
- PEX1 (peroxisomal biogenesis factor 1)
- PPP2R1A (protein phosphatase 2 scaffold subunit Aalpha)
- PPP2R5D (protein phosphatase 2 regulatory subunit B'delta)
- SCN8A (sodium voltage-gated channel alpha subunit 8)
- TBCD (tubulin folding cofactor D)
- PCGF2 (polycomb group ring finger 2)
- KDM5C (lysine demethylase 5C)
- AP4M1 (adaptor related protein complex 4 subunit mu 1)
- RAB11B (RAB11B, member RAS oncogene family)
- MYOT (myotilin)
- AP4B1 (adaptor related protein complex 4 subunit beta 1)
- STAG2 (STAG2 cohesin complex component)
- AP4S1 (adaptor related protein complex 4 subunit sigma 1)
- POGZ (pogo transposable element derived with ZNF domain)
- AP4E1 (adaptor related protein complex 4 subunit epsilon 1)
- ZBTB11 (zinc finger and BTB domain containing 11)
- DSE (dermatan sulfate epimerase)
- KCNK4 (potassium two pore domain channel subfamily K member 4)
- NGLY1 (N-glycanase 1)
- XYLT2 (xylosyltransferase 2)
- IRF2BPL (interferon regulatory factor 2 binding protein like)
- STRADA (STE20 related adaptor alpha)
- VPS13B (vacuolar protein sorting 13 homolog B)
- ASXL1 (ASXL transcriptional regulator 1)
- CHAMP1 (chromosome alignment maintaining phosphoprotein 1)
- UNC80 (unc-80 subunit of NALCN channel complex)
